Organism: Sus scrofa
Source: Gene Ontology annotations
Aspect: biological process
Evidence codes: IEA electronic annotation

Genes annotated directly (1):
- CX3CR1 (C-X3-C motif chemokine receptor 1): involved in, IEA

Further genes annotated to more specific terms (17):
- APOE (apolipoprotein E)
- CLU (clusterin)
- AGXT2 (alanine--glyoxylate aminotransferase 2)
- ESR1 (estrogen receptor 1)
- OPRM1 (opioid receptor mu 1)
- DDAH1 (dimethylarginine dimethylaminohydrolase 1)
- PKD2 (polycystin 2, transient receptor potential cation channel)
- IFNG (interferon gamma)
- CLEC7A (C-type lectin domain containing 7A)
- PTGIS (prostaglandin I2 synthase)
- ATP2B4 (ATPase plasma membrane Ca2+ transporting 4)
- ASL (argininosuccinate lyase)
- PRL (prolactin)
- TLR6 (toll like receptor 6)
- HSP90AA1 (heat shock protein 90 alpha family class A member 1)
- TNF (tumor necrosis factor)
- ASS1 (argininosuccinate synthase 1)

GO term: regulation of nitric oxide biosynthetic process
Any process that modulates the frequency, rate or extent of the chemical reactions and pathways resulting in the formation of nitric oxide.
Identifier: GO:0045428
Synonyms: regulation of nitric oxide anabolism; regulation of nitric oxide biosynthesis; regulation of nitric oxide formation; regulation of nitric oxide synthesis
Parent terms: is a regulation of biosynthetic process; is a regulation of nitric oxide metabolic process
Regulates: regulates nitric oxide biosynthetic process
Child terms with annotated genes: negative regulation of nitric oxide biosynthetic process (4); positive regulation of nitric oxide biosynthetic process (13)
